Cell type: Vesicle cells, Brain
Species: Ciona intestinalis
Database: singleCellBase
Subtypes: Sensory/brain vesicle wall cells
Papers: Single-cell transcriptome profiling of the Ciona larval brain
Tissue: Brain

Markers, PMID 30392840 (4):
- Aqp8
- Gnrb.b
- C10.493
- Zeb
